Organism: Homo sapiens
Source: ChEA3 tissue library, innate immunity
Content: genes co-expressed with the factor in samples of this tissue

Co-expressed genes (300):
TSLIG2, CLYBL, SMUG1, PDCD2L, ZNF708, TMA16, MOK, ZNF713, PNPLA3, C2orf69, ERG28, ZNF43, SUGT1P3, AC104532.2, TMED4, RP11-1021N1.1, SHLD3, CWC15, COMMD2, AC027612.6, TATDN1, MED31, XXBAC-BPG181M17.5, SDR39U1, TSPAN12,
HIBCH, CTDSPL2, ING2, ATG4C, C11orf58, IVNS1ABP, SMIM7, HSPA14, EPM2A, SNAPC5, PCYOX1, BOLA2B, NTNG1, FKBP7, LRRC47, IDNK, ANKRD39, PCBD1, RNF121, THAP7, RAB11A, SIGLEC17P, PMS2P4, SLC39A9, FAM174C,
INHCAP, HCG4P5, UBA3, ZHX1-C8orf76, MCAM, UQCR10, FKBP1C, HMGN2P4, ZDHHC21, ANKZF1, BSG, VPS33B, RARS1, ZBTB49, NUDT8, PIP4P2, LACTB2, ERCC3, TNNI2, DPCD, SRD5A3, RCE1, RP11-613M10.9, GOPC, EMC7,
C9orf85, ALDH1B1, RNASEL, LRRC37A5P, ALDH4A1, UBXN8, NCBP2AS2, EGLN1P1, TAF12, STX16, PPP2R1B, PDHB, NAXE, CSTF1, PSMG2, AIG1, NPAT, TOR1A, CEP43, SCAMP3, SNHG33, MESD, MED29, ISCU, CNNM3,
PFDN2, CRLF3, PMS1, STBD1, RRAS, POLM, ALG1, DEMA1, CRCP, CDIP1, STRA13, CCDC34, PIP5KL1, CCDC25, MAP10, GALNT11, TMEM14B, GOT2, MMGT1, FDX1, AC092106.1, AC018755.18, GINM1, VAMP3, GTF2H1,
EMC1, POLR2H, DZANK1, CRIPT, TXNDC9, WDFY1, GGH, SEPTIN7P9, C15orf61, SUMF2, ZNF737, IER3IP1, AP1S1, ABCC6P1, ZNF821, SPATA20, MRS2, LIN54, PIK3R1, TMSB4XP4, SETD9, ARV1, ABHD14A-ACY1, INTS15, EIF1AY,
EDEM2, HEATR3, QPCT, URI1, OPA1, UBE2L5, MIPEPP3, LSM2, LRPAP1, RPP14, MED9, ZMYND10, COX6CP5, DEFB106A, RP11-163I18.2, CLUHP2, TP53TG3HP, CTD-2151A2.3, RP11-363G10.3, OR2AS2P, RP1-197O17.3, RP11-944L7.6, RP13-177J6.4, MTCO1P52, RP11-292K15.1,
IGLL4P, AC009491.1, AL133475.1, CYP2C60P, IGLV3-26, RP11-369J21.11, RP11-716D19.1, RP13-34L8.7, LL22NC03-23C6.15, MTND4LP16, RP11-666A1.7, RP11-993B23.1, RP11-42L13.2, RP11-467L19.6, KRTAP19-6, RP11-82O2.2, RBBP4P6, CDY14P, CDY23P, NCSTNP1, RP11-21I4.4, SPRR2C, USP9YP17, RP11-359P18.5, RP1-140K8.3,
AL137164.1, CTC-457E21.7, RP11-192I24.1, RP11-443C10.3, RP11-90P16.2, RP4-730D4.1, RP6-29D12.2, ZYXP1, RP13-60P5.2, ABC12-47043100G14.2, AC005042.1, AC005176.1, AC006499.9, AC007322.5, AC008622.1, AC008641.1, AC009121.1, AC009947.5, AC010086.5, AC010141.8, AC010518.2, AC011380.1, AC012363.1, AC015818.6, AC016734.1,
AC017019.1, AC018902.1, AC022210.1, AC026449.1, AC055866.1, AC069499.1, AC073130.2, AC087499.8, AC091304.1, AC098784.1, AC104581.1, AC105009.1, AC126407.1, AC137675.1, AL049872.1, AL135842.1, AL138751.1, AL158839.1, AL356135.1, AP001506.1, AP001888.1, BPY2DP, BRK1P2, BTG4P1, CDY11P,
CDY19P, CDY8P, CH17-184J24.2, CH17-184J24.3, CH17-184J24.4, CH17-184J24.5, CH17-220P3.1, CH17-220P3.2, CH17-220P3.3, COX6B1P7, CR759815.1, CR847794.1, CT476828.1, CT476828.10, CT476828.12, CT476828.13, CT476828.14, CT476828.15, CT476828.16, CT476828.17, CT476828.18, CT476828.19, CT476828.2, CT476828.23, CT476828.24,
CT476828.25, CT476828.3, CT476828.4, CT476828.6, CT476828.7, CT476828.8, CT476828.9, CTD-2026D23.1, CTD-2031P19.4, CYP3A137P, CYP4A43P, DUX4L1, DUX4L2, DUX4L3, DUX4L5, DUX4L6, FAM197Y1P, FCF1P9, GPM6BP1, GPM6BP2, GPM6BP3, GU182339.6, GU182343.5, GU182353.5, GU182354.3

Transcription factor: ZNF420 (zinc finger protein 420)
